# PMC10363146-41598 2023 38681 MOESM1 ESM.pdf-482-ZNF200 ZNF200

Organism: Homo sapiens
Source: Enrichr library Rummagene transcription factors
Set type: gene sets mined from supplementary tables of open-access papers
Resource: https://rummagene.com/

Genes (23):
ANKRD2, BEND4, BIRC2, CXCR4, DERL3, DHX33, DNPH1, EIF4EBP1, EOMES, FDXR, H1-3, IRS1, JPH3, KLF10, LAMC2, LBH, LNP1, NEK10, NIP7, NIPSNAP3A, NIPSNAP3B, RCN1, RPE65

Study: PMC10363146
